premature cell wall disassembly at cell fusion site
Schizosaccharomyces pombe, PomBase single-locus phenotype annotations

A cellular process phenotype in which disassembly of the cell wall at the site of cell-cell fusion during mating begins earlier than normal, e.g. before pairing with a partner cell. Premature cell wall breakdown often results in cell lysis.

Identifier: FYPO:0006500
Synonyms: advanced cell wall disassembly at cell fusion site; premature cell wall disassembly at cell fusion site during conjugation with cellular fusion; premature cell wall disassembly at cell fusion site during mating; premature cell wall disassembly at cell-cell fusion focus; premature cell wall disassembly at cell-cell fusion site; premature fungal-type cell wall disassembly at cell fusion site
Parent terms: is a abnormal cell wall disassembly at cell fusion site

Genes whose perturbation gives this phenotype (2):
- gap1 (GTPase-activating protein Gap1): gap1-R195A,R340A (amino_acid_mutation, Not assayed or wild type, microscopy) PMID:29453312; gap1delta (deletion, microscopy) PMID:29453312; gap1-R340A (amino_acid_mutation, Not assayed or wild type, microscopy) PMID:29453312
- ras1 (GTPase Ras1): ras1-val17 (amino_acid_mutation, Not assayed or wild type, microscopy) PMID:29453312; ras1-Q66L (amino_acid_mutation, Not assayed or wild type, microscopy) PMID:29453312
